Transcription factor: HOXC8 (homeobox C8)
Species: Homo sapiens
Database: ChEA3 tissue library, other lower GI
Content: genes co-expressed with the factor in samples of this tissue

Co-expressed genes (300):
HOXC6, AOC3, ASB2, KCNQ4, SPEG, EHBP1L1, CNGA3, DPT, TSPAN18, MCAM, HES4, NKX2-3, PLXNB3, MYH11, SORBS1, C11orf96, FHL1, CPXM2, FOXF1, AC255361.1, PGM5, HDC, RP11-434H6.2, GPR17, PLN,
JPH2, ITGA7, IGSF9B, SMTN, AC234582.2, ADAMTS14, SLC8A2, RTL3, KCNH2, IRF2BPL, TAGLN, FZD7, SMYD1, PCP4L1, SVIL, EMILIN1, CSRP1, KDM6B, ITPKB, CMIP, NRP2, IQCJ-SCHIP1, H1-10, CTSG, MN1,
PDLIM3, SYNPO, HMCN2, PPP1R12B, CNN1, MAB21L2, DPYSL3, NEURL1B, BAHCC1, PIEZO1, ACTG2, HTRA3, DAAM2, PTGIS, NTM, TNS1, CACNA1C, COL16A1, PKD1P1, CSF1, KLF2, CPA3, PLIN4, ZNRF2P1, CCN1,
SKI, CAVIN1, BOC, SRF, NACC2, HSPB1P1, C7, NCS1, HMX1, RP11-958N24.1, GAS7, RP11-761N21.2, DNAJB5, C1QTNF3, MSRB3, MMP23B, DMPK, RAPGEF1, PRIMA1, DES, NTSR1, GRIK5, TPM1, TPSAB1, MIB2,
GALR2, GEM, TPPP, CDC42EP5, TACR2, GIPC3, COL6A2, SFRP2, RBPMS2, MAS1L, CLEC2L, GUCA1A, ITIH5, CMA1, TINAGL1, SLITRK3, FNDC1, SIRPA, RALGDS, REG4, LIMS2, TNRC18, HSPG2, NTN1, TPM2,
RP4-641G12.4, IL4R, FBRSL1, CXCL12, ALDH1B1, MAFK, GATA1, LRP5, RNF112, COL13A1, CHRDL2, PSD, RIN3, MYL9, MUC2, DUSP26, NGFR, FLNC, CHRM2, ABR, AQP1, RGMA, MYO18A, LDHAP4, RGS5,
ACKR3, HSPB8, DAB2IP, COLEC12, RP11-834C11.12, SPNS2, HOXC9, TNXB, TBC1D1, CPE, VASP, RP11-438L7.3, MMP23A, IGDCC4, THRA, NRARP, MAPK4, ARHGEF18, TRIB1, DUSP8, ARAP1, LMNA, PKD1, FIBIN, PLEC,
IRAG1, NOTCH1, VEGFD, JCAD, TDRD10, MICAL3, ELN, TSPAN2, SCN4B, JUND, CEP170B, CCDC80, NFASC, ANXA6, GRB2, PPP1R1A, TNK2, MAN2B1, BHLHE40, PI16, MAP7D1, MPP2, NFIX, DUSP5, TEAD3,
ZNF219, FLNA, TPSB2, EFHD2, MLXIP, METRNL, AKAP17A, ARHGEF10L, CYTH3, ADCY5, NPAS4, SACK1D, RTP5, IL11RA, WNT9A, ESYT2, RHOB, TCF21, CCN2, FAM20C, TLN1, SLC45A3, ACTN1, POPDC2, SLC9A3,
CDX2, FTH1P15, DOT1L, RXRA, SHANK3, FGFR1, STAT5B, CCDC9B, EPPK1, WDR1, ABL1, GPR142, ILRUN, SEMA3B, RP11-478C6.1, CAMK2N1, DGKZ, KLF13, RCAN1, CSNK1G2, RP11-96J15.1, FNBP1, SORCS2, PIK3C2B, KCNMA1,
SETD1B, INPP5A, GRK5, KCNN3, IGFBP5, COL8A2, C1QL2, SLIT2, SOX10, GNA11, WBP1L, GRK2, ADAM19, CACNA1H, LAMB2, URAD, AC096582.9, TUBB2A, PDE1B, PKD1P6, FOXF2, CIC, NR4A1, TTYH3, TMEM238,
CXCL2, FOXO6, TP53INP2, ICAM1, PI4KA, TRAF3, KCNA1, MLLT1, ENTR1P2, GNAO1, RHOJ, CCDC69, HNRNPUL2-BSCL2, PPP1R12C, SYNM, GCG, CSF1R, NDST1, REPIN1, TMEM176A, RP11-64B16.2, NEURL1, SLC34A3, RP4-640E24.1, MAP3K14
